intermediate-density lipoprotein particle
Homo sapiens, Harmonizome dataset COMPARTMENTS Text-mining Protein Localization Evidence Scores

A triglyceride-rich lipoprotein particle that typically contains APOB100, APOE and APOCs and has a density of 1.006-1.019 g/ml and a diameter of between 25-30 nm. IDL particles are found in blood and are formed by the delipidation of very-low-density lipoprotein particles (VLDL). IDL particles are removed from blood by the liver, following binding to the APOE receptor, or are converted to low-density lipoprotein (LDL). (Gene Ontology, GO_0034363)

Set type: cellular component
Association: protein-cellular component associations from automated text-mining of biomedical literature
Measurement: association by text-mining

Genes (83):
- APOB (apolipoprotein B)
- APOE (apolipoprotein E)
- MYDGF (myeloid derived growth factor)
- LPL (lipoprotein lipase)
- APOC3 (apolipoprotein C3)
- LPA (lipoprotein(a))
- CETP (cholesteryl ester transfer protein)
- LCAT (lecithin-cholesterol acyltransferase)
- LIPC (lipase C, hepatic type)
- COG2 (component of oligomeric golgi complex 2)
- APOA1 (apolipoprotein A1)
- APOA2 (apolipoprotein A2)
- COG1 (component of oligomeric golgi complex 1)
- LDLR (low density lipoprotein receptor)
- PLTP (phospholipid transfer protein)
- INS (insulin)
- APOC1 (apolipoprotein C1)
- USF1 (upstream transcription factor 1)
- CCDC92 (coiled-coil domain containing 92)
- CYP7A1 (cytochrome P450 family 7 subfamily A member 1)
- ZNF664 (zinc finger protein 664)
- ALB (albumin)
- APOD (apolipoprotein D)
- APOC2 (apolipoprotein C2)
- VLDLR (very low density lipoprotein receptor)
- HMGCR (3-hydroxy-3-methylglutaryl-CoA reductase)
- CRP (C-reactive protein)
- MTTP (microsomal triglyceride transfer protein)
- PLA2G7 (phospholipase A2 group VII)
- DNAH10 (dynein axonemal heavy chain 10)
- PCSK7 (proprotein convertase subtilisin/kexin type 7)
- CSN1S1 (casein alpha s1)
- TTPA (alpha tocopherol transfer protein)
- CYP27A1 (cytochrome P450 family 27 subfamily A member 1)
- PSAT1 (phosphoserine aminotransferase 1)
- LIPG (lipase G, endothelial type)
- ABCA1 (ATP binding cassette subfamily A member 1)
- CEL (carboxyl ester lipase)
- JMJD1C (jumonji domain containing 1C)
- F7 (coagulation factor VII)
- SLC35B2 (solute carrier family 35 member B2)
- PRSS30P (serine protease 30, pseudogene)
- CD5 (CD5 molecule)
- APOA5 (apolipoprotein A5)
- PEMT (phosphatidylethanolamine N-methyltransferase)
- STARD8 (StAR related lipid transfer domain containing 8)
- GET4 (guided entry of tail-anchored proteins factor 4)
- BTNL2 (butyrophilin like 2)
- SCARB1 (scavenger receptor class B member 1)
- INSM2 (INSM transcriptional repressor 2)
- SLC43A2 (solute carrier family 43 member 2)
- WFDC2 (WAP four-disulfide core domain 2)
- SOAT1 (sterol O-acyltransferase 1)
- FBXO44 (F-box protein 44)
- IRF6 (interferon regulatory factor 6)
- DMBX1 (diencephalon/mesencephalon homeobox 1)
- SAA4 (serum amyloid A4, constitutive)
- PPARA (peroxisome proliferator activated receptor alpha)
- FASN (fatty acid synthase)
- GMPR (guanosine monophosphate reductase)
- F12 (coagulation factor XII)
- PXDN (peroxidasin)
- SBF2 (SET binding factor 2)
- PCCB (propionyl-CoA carboxylase subunit beta)
- A1CF (APOBEC1 complementation factor)
- DLL1 (delta like canonical Notch ligand 1)
- SUGP1 (SURP and G-patch domain containing 1)
- HES6 (hes family bHLH transcription factor 6)
- SPAG11A (sperm associated antigen 11A)
- UGT2B4 (UDP glucuronosyltransferase family 2 member B4)
- SREBF1 (sterol regulatory element binding transcription factor 1)
- SOAT2 (sterol O-acyltransferase 2)
- MALL (mal, T cell differentiation protein like)
- MXD4 (MAX dimerization protein 4)
- MLXIPL (MLX interacting protein like)
- PCSK9 (proprotein convertase subtilisin/kexin type 9)
- BLOC1S4 (biogenesis of lysosomal organelles complex 1 subunit 4)
- SPAG11B (sperm associated antigen 11B)
- CITED2 (Cbp/p300 interacting transactivator with ED-rich tail 2)
- LYPLA1 (lysophospholipase 1)
- CXCL14 (C-X-C motif chemokine ligand 14)
- CYP21A2 (cytochrome P450 family 21 subfamily A member 2)
- PNLIP (pancreatic lipase)
